GO term: regulation of mast cell apoptotic process
Species: Bos taurus
Database: Gene Ontology annotations
Description: Any process that modulates the frequency, rate, or extent of mast cell apoptotic process.
Identifier: GO:0033025
Parent terms: is a regulation of immune system process; is a regulation of myeloid cell apoptotic process; is a regulation of leukocyte apoptotic process
Regulates: regulates mast cell apoptotic process
Aspect: biological process
Evidence codes: IEA electronic annotation

Genes annotated directly (1):
- ADAM17 (ADAM metallopeptidase domain 17): involved in, IEA
